Organism: Danio rerio
Source: Alliance of Genome Resources disease annotations
Evidence codes: IEA electronic annotation

Associated genes (1):
- vps16 (VPS16 core subunit of CORVET and HOPS complexes): implicated via orthology, IEA based on VPS16 (Hsa)

Disease: dystonia 30
A dystonia characterized by the onset of symptoms in the first decades of life, with oromandibular, cervical, bulbar, or upper limb dystonia, and usually show slow progression to generalized dystonia. Some patients may lose ambulation and have neurocognitive impairment, including mild intellectual disability or psychiatric manifestations with has material basis in heterozygous mutation in the VPS16 gene on chromosome 20p13.
Identifier: DOID:0060937
Synonyms: DYT30; VPS16-associated disorder; VPS16-related condition
Parent terms: is a autosomal dominant disease; is a dystonia
